Organism: Mus musculus
Source: miEAA, GO Annotations indirect mature

microRNAs (1):
- mmu-miR-155-5p

microRNA set: IkappaB kinase activity (GO:0008384)
